Signature: Colon_Grade06_12genes_StringentGenes
Species: Homo sapiens
Database: GeneSigDB
Description: Table 1a. Expression and P values for most stringently selected genes
Tissue: Colon
Study organism: Human
Platform: Custom cDNA Array
Source paper: PMID 16397240, Table1a1

Genes (9):
CD93, CLN3, CXCL10, FABP7, MED12L, MYCN, PHLDA1, SLC34A1, TACSTD2
